Decreased Alkaline Phosphatase Activity MP:0011585
Mus musculus, Enrichr library MGI Mammalian Phenotype Level 4 2024

Set type: genes associated with a phenotype
Resource: http://www.informatics.jax.org/

Genes (10):
Alpl, Atp6v1h, Emb, Galnt3, Gsdma, Ifitm5, Ihh, Kctd1, Stim1, Zbtb40
